pgr
Homo sapiens, Harmonizome dataset GeneRIF Biological Term Annotations

progesterone receptor. This gene encodes a member of the steroid receptor superfamily. The encoded protein mediates the physiological effects of progesterone, which plays a central role in reproductive events associated with the establishment and maintenance of pregnancy. This gene uses two distinct promotors and translation start sites in the first exon to produce two isoforms, A and B. The two isoforms are identical except for the additional 165 amino acids found in the N-terminus of isoform B and mediate their own response genes and physiologic effects with little overlap. [provided by RefSeq, Jan 2011] (NCBI Entrez Gene Database, 5241)

Set type: biological term
Association: gene-biological term associations from literature-supported statements describing functions of genes
Measurement: association by literature curation

Genes (33):
- PTEN (phosphatase and tensin homolog)
- CASP10 (caspase 10)
- AKT1 (AKT serine/threonine kinase 1)
- ERBB2 (erb-b2 receptor tyrosine kinase 2)
- ERBB4 (erb-b2 receptor tyrosine kinase 4)
- TIMP3 (TIMP metallopeptidase inhibitor 3)
- GPER1 (G protein-coupled estrogen receptor 1)
- TNF (tumor necrosis factor)
- BGN (biglycan)
- VIM (vimentin)
- CYP1A1 (cytochrome P450 family 1 subfamily A member 1)
- AKT2 (AKT serine/threonine kinase 2)
- PIK3CA (phosphatidylinositol-4,5-bisphosphate 3-kinase catalytic subunit alpha)
- ERCC4 (ERCC excision repair 4, endonuclease catalytic subunit)
- SLC7A5 (solute carrier family 7 member 5)
- ESR2 (estrogen receptor 2)
- TP53 (tumor protein p53)
- SRD5A2 (steroid 5 alpha-reductase 2)
- PGRMC2 (progesterone receptor membrane component 2)
- ESR1 (estrogen receptor 1)
- EPHB4 (EPH receptor B4)
- EPOR (erythropoietin receptor)
- DDX3X (DEAD-box helicase 3 X-linked)
- AKT3 (AKT serine/threonine kinase 3)
- SRD5A1 (steroid 5 alpha-reductase 1)
- MIR181A1 (microRNA 181a-1)
- PGR (progesterone receptor)
- BID (BH3 interacting domain death agonist)
- CYP19A1 (cytochrome P450 family 19 subfamily A member 1)
- MIR98 (microRNA 98)
- PYCARD (PYD and CARD domain containing)
- SLC3A2 (solute carrier family 3 member 2)
- PGRMC1 (progesterone receptor membrane component 1)
